Gene set: PMC8593204-Table 4.xlsx-down-HCC-gmfb Fdr 0 0001-Table S4B The Down-Regulated DEGs In GMFB High Expression HCC Patients FDR 0 001
Species: Homo sapiens
Database: Enrichr library Rummagene signatures
Study: PMC8593204
Set type: gene sets mined from supplementary tables of open-access papers
Resource: https://rummagene.com/

Labelled down (1338):
AAMDC, AARSD1, ABCF3, ABHD10, ABHD11, ABHD12, ABHD14A, ABHD14B, ABHD17A, ACAA1, ACADVL, ACBD4, ACOT13, ACOT8, ACSF2, ACTR1A, ACY1, ACYP2, ADAT3, ADI1, ADK, ADRM1, AFMID, AGPAT2, AIP,
AK1, AKT1S1, ALKBH2, ALKBH4, ALKBH6, ALKBH7, AMT, AMY1A, AMY1B, AMY1C, AMY2A, AMY2B, ANAPC11, ANAPC16, ANAPC2, ANGPTL4, ANKRD24, ANKRD39, ANKRD54, ANKS3, ANTKMT, AOPEP, AP1S1, AP2S1, APOC1,
APOC2, APOE, APRT, APTX, ARF5, ARFGAP1, ARFRP1, ARID5A, ARL16, ARL6IP4, ARMC12, ARMC5, ARMC6, ARRDC1, AS3MT, ASGR1, ASPSCR1, ASS1, ATG101, ATG4B, ATG4D, ATOX1, ATP5F1C, ATP5F1D, ATP5F1E,
ATP5F1EP2, ATP5IF1, ATP5MC1, ATP5MC2, ATP5MC3, ATP5ME, ATP5MF, ATP5MG, ATP5MGL, ATP5MJ, ATP5MK, ATP5PD, ATP5PF, ATP5PO, ATP6V0B, ATP6V0C, ATP6V1F, ATPAF2, ATRAID, ATRIP, AURKAIP1, AVPI1, AVPR2, AZGP1, B3GALT6,
B3GAT3, B4GALT2, B4GALT7, BABAM1, BAD, BAG1, BAIAP2, BANF1, BBLN, BCL2L12, BCL7B, BCL7C, BCS1L, BGLAP, BIN3, BLCAP, BLOC1S1, BLVRB, BNIP1, BOK, BOLA1, BOLA2, BOLA2B, BORCS8-MEF2B, BRAT1,
BRD3OS, BRI3, BRICD5, BRK1, BRMS1, BSCL2, BUD23, BUD31, CA4, CA5A, CACFD1, CAMK1, CAPNS1, CBY1, CCDC106, CCDC107, CCDC12, CCDC124, CCDC152, CCDC159, CCDC167, CCDC17, CCDC38, CCDC57, CCDC61,
CCDC85B, CCM2, CCNQ, CCS, CD320, CDC34, CDC37, CDIP1, CDK10, CDK3, CDK5, CDK5RAP1, CDK5RAP3, CDK9, CDPF1, CEACAM19, CEBPB, CEBPD, CENPB, CENPP, CENPV, CFAP410, CFAP73, CHADL, CHCHD1,
CHCHD10, CHCHD2, CHCHD2P9, CHCHD4, CHCHD5, CHCHD6, CHMP2A, CHMP6, CHST13, CIAO2B, CIAO3, CIB1, CISD1, CISD3, CLDN22, CLEC3B, CLPP, CLTB, CLVS1, CMC1, CMC2, CMC4, CNNM2, CNPY2, COA3,
COA4, COA5, COL26A1, COMMD1, COMMD4, COMMD6, COMMD9, COMTD1, COPE, COPRS, COPS6, COPS9, COQ4, COQ9, CORT, COX14, COX17, COX4I1, COX4I2, COX5A, COX5B, COX6A1, COX6B1, COX6C, COX7A2,
COX7A2P2, COX7B, COX7C, COX8A, COXFA4, CPSF4, CPTP, CRYBB3, CRYGS, CSNK2B, CTDSP1, CTNNBL1, CTU1, CTU2, CUEDC2, CUTA, CWC15, CYB5D2, CYC1, CYSRT1, CZIB, DBI, DCTN3, DCXR, DDA1,
DDRGK1, DDT, DDTL, DDX49, DDX56, DECR2, DEDD2, DENND1A, DERL2, DEXI, DGCR6, DGCR6L, DGUOK, DHODH, DHPS, DHRS1, DHRS11, DHRS3, DHRS4, DHRS4L1, DHRS4L2, DHRS7B, DIABLO, DMAP1, DNAJB2,
DNAJC12, DNAJC17, DNAJC19, DNAJC30, DNAJC7, DNLZ, DNPEP, DNPH1, DNTTIP1, DOHH, DPCD, DPH7, DPM2, DPM3, DRAP1, DRG2, DUS1L, DUSP23, DUSP28, DYNC2I2, DYNLRB1, EBP, EBPL, ECE2, ECH1,
ECHDC2, ECHS1, ECI1, ECI2, ECSIT, EDF1, EEF1AKMT1, EEF1D, EEF1G, EEF2KMT, EEFSEC, EGFL7, EGFL8, EGLN2, EIF1, EIF2AK1, EIF2B3, EIF2B4, EIF3B, EIF3G, EIF3K, EIF4E2, EIF4EBP1, EIF4EBP3, EIF5A,
EIF5AL1, EIF6, ELOB, ELOF1, ELP5, ELP6, EMC3, EMC6, EMC9, EMD, EMILIN3, ENDOG, ENKD1, ENSA, EOLA1, EOLA2, EPN1, ERAL1, ERCC1, ERGIC3, ERI3, ERP29, ESPN, ESRRA, ESS2,
ETFB, ETNK2, ETV2, EVA1B, EXOSC1, EXOSC4, EXOSC5, EXOSC7, F10, F8A1, F8A2, F8A3, FAAH, FAAP20, FAHD2A, FAHD2B, FAM162A, FAM167B, FAM174C, FAM20C, FAM32A, FAM3A, FAM86B1, FAM86B2, FAM89B,
FASTK, FASTKD4, FAU, FBL, FBXL15, FBXO24, FBXW4, FCGRT, FDX2, FDXR, FH, FIS1, FITM1, FKBP2, FKBP8, FKBPL, FPGS, FRG1, FTCD, FUOM, FXN, FXYD1, GABARAP, GADD45B, GADD45G,
GADD45GIP1, GALR3, GAMT, GATB, GATD3, GCAT, GCDH, GCGR, GCHFR, GEMIN6, GEMIN7, GET4, GFER, GLYCTK, GMPPA, GNL1, GNMT, GPANK1, GPR146, GPS1, GPS2, GPT2, GPX1, GPX4, GRHPR,
GRPEL1, GRWD1, GSTK1, GSTM4, GSTO1, GTF2A2, GTF2H5, GTF3A, GTF3C5, GUK1, H1-2, H2AC18, H2AC19, H2AC20, H2AC4, H2AC8, H2AJ, H2BC5, H4C1, H4C11, H4C12, H4C13, H4C14, H4C15, H4C16,
H4C2, H4C3, H4C4, H4C5, H4C6, H4C8, H4C9, HAAO, HACL2, HAGH, HARS1, HAUS7, HBA1, HBA2, HCFC1R1, HDAC8, HDDC3, HDGFL2, HDHD3, HEMK1, HEXD, HEXIM2, HIGD2A, HIGD2B, HINT2,
HMBS, HMG20B, HMGCL, HMOX2, HPCAL1, HRAS, HSBP1L1, HSCB, HSD17B10, HSPB9, HSPBP1, HYAL1, HYI, HYPK, IDH3B, IDH3G, IDNK, IER2, IFI27, IFI27L1, IFI27L2, IFT20, IFT22, IFT27, IFT43,
IGFBP4, IGFLR1, ILKAP, IMMP2L, IMP3, IMP4, INAFM1, INCA1, INO80B, INO80E, INPP5K, INTS15, IRF2BP1, IRF3, IRGQ, ISOC2, ITPA, IZUMO4, JAGN1, JMJD8, JOSD2, JTB, JUND, KCNE2, KCNK7,
KEAP1, KGD4, KHK, KIF22, KIF9, KLHDC3, KLHDC4, KLKB1, KRT10, KRT18, KRTAP5-10, KRTAP5-2, KRTAP5-4, KRTAP5-7, KRTAP5-8, KRTCAP2, LAGE3, LAMTOR2, LAMTOR4, LAMTOR5, LCAT, LCN12, LDLRAD2, LENG1, LENG9,
LHPP, LIME1, LIMS2, LIN37, LIN7B, LMF1, LRMDA, LRRC27, LRRC45, LRRC61, LRRC73, LRTOMT, LSM10, LSM3, LSM4, LSM5, LSM7, LSMEM2, LYPLA2, LYRM1, MACROD1, MAD1L1, MAGIX, MALSU1, MAP1LC3A,
MAP2K2, MAP6D1, MBD3, MBLAC1, MCAT, MCRIP1, MCRIP2, MDP1, MEA1, MECR, MED11, MED16, MED27, MED29, MEF2B, MEPCE, METTL1, METTL22, METTL23, METTL26, MGMT, MGST2, MGST3, MICOS10, MICOS13,
MICU1, MIEN1, MIIP, MIX23, MLF2, MLST8, MMAB, MMP24, MOB2, MON1A, MORN2, MOSPD3, MPDU1, MPG, MPND, MPST, MPV17L2, MRM3, MRNIP, MRPL11, MRPL12, MRPL14, MRPL16, MRPL17, MRPL2,
MRPL20, MRPL21, MRPL22, MRPL23, MRPL24, MRPL27, MRPL28, MRPL32, MRPL34, MRPL36, MRPL37, MRPL38, MRPL4, MRPL40, MRPL41, MRPL43, MRPL46, MRPL47, MRPL48, MRPL51, MRPL52, MRPL53, MRPL54, MRPL55, MRPL57,
MRPL58, MRPS11, MRPS12, MRPS15, MRPS16, MRPS17, MRPS18A, MRPS18C, MRPS2, MRPS21, MRPS24, MRPS25, MRPS26, MRPS33, MRPS34, MRPS5, MRPS7, MRPS9, MSRB1, MSRB2, MSS51, MT1X, MT2A, MTFP1, MTFR1L,
MTG1, MTG2, MTIF3, MTLN, MTMR14, MTRES1, MTX1, MXD3, MYDGF, MYG1, MYH3, MYL6, MYL6B, MYO18A, MYPOP, MZT2A, MZT2B, NAA10, NAA11, NAA38, NANS, NAPA, NAPRT, NARF, NAXE,
NCLN, NDUFA1, NDUFA10, NDUFA11, NDUFA12, NDUFA13, NDUFA2, NDUFA3, NDUFA5, NDUFA6, NDUFA7, NDUFA8, NDUFA9, NDUFAB1, NDUFAF2, NDUFAF3, NDUFAF4, NDUFAF5, NDUFAF8, NDUFB1, NDUFB10, NDUFB11, NDUFB2, NDUFB3, NDUFB4,
NDUFB5, NDUFB6, NDUFB7, NDUFB8, NDUFB9, NDUFC1, NDUFC2, NDUFC2-KCTD14, NDUFS3, NDUFS4, NDUFS5, NDUFS6, NDUFS7, NDUFS8, NDUFV1, NDUFV2, NDUFV3, NECAB3, NEDD8, NENF, NFKBIB, NFKBIL1, NHERF2, NHP2, NICN1,
NIT2, NME1, NME1-NME2, NME2, NME2P1, NME3, NME4, NMRAL1, NMRK1, NOC4L, NOP10, NOP16, NOP53, NOPCHAP1, NOSIP, NPFF, NPRL2, NQO2, NR1H2, NR1I3, NR2C2AP, NR2F6, NSDHL, NSMCE1, NSUN5,
NSUN5P2, NT5C, NT5C3B, NTHL1, NTMT1, NUBP2, NUCB1, NUDT1, NUDT16L1, NUDT2, NUDT22, NUDT8, OAZ1, OCEL1, OGFOD2, OST4, OTUD5, OVCA2, OXLD1, OXSM, PAF1, PAGR1, PAM16, PAOX, PARK7,
PARL, PAXX, PCBD1, PCYT2, PDAP1, PDCD5, PDF, PEBP1, PEF1, PELP1, PEX11G, PEX16, PFDN2, PFDN5, PFDN6, PGLS, PGP, PGPEP1, PHB1, PHKG2, PHLDB3, PHPT1, PICK1, PIERCE1, PIGQ,
PIH1D1, PILRB, PIN1, PIN4, PITPNC1, PJVK, PKIG, PLAAT3, PLAC8L1, PLEKHJ1, PLIN5, PMF1, PMF1-BGLAP, PMM1, PMPCA, PMVK, PNPO, POLD2, POLD4, POLDIP2, POLL, POLR2F, POLR2H, POLR2I, POLR2J,
POLR2J2, POLR2J3, POLR2L, POLR3H, POLRMT, POP5, POP7, POR, PPAN, PPAN-P2RY11, PPIA, PPIB, PPIE, PPIF, PPOX, PPP1R16A, PPP1R27, PPP1R35, PPP1R7, PPP2R2D, PPP2R3B, PPP4C, PQBP1, PRADC1, PRDX2,
PRDX5, PRDX6, PREB, PRELID1, PRG2, PRKRIP1, PRMT7, PROC, PRPF31, PRR22, PRR5, PRSS54, PSENEN, PSMA2, PSMA7, PSMB1, PSMB3, PSMB4, PSMB6, PSMB7, PSMC1, PSMC3, PSMC4, PSMC5, PSMD13,
PSMD4, PSMD8, PSMD9, PSMG3, PSMG4, PSPN, PTDSS2, PTGES2, PTGES3L-AARSD1, PTMS, PTOV1, PTPMT1, PTRH1, PTRH2, PTRHD1, PXMP2, PYM1, QDPR, QPCTL, QTRT1, R3HCC1, R3HDM4, RAB11B, RAB1B, RAB1C,
RAB24, RAB26, RAB37, RAB4B, RABAC1, RABGEF1, RAC3, RACK1, RAD23A, RARRES2, RBIS, RBM10, RBM42, RBP7, RCC1L, RCL1, RDH13, RDH5, RETREG3, REX1BD, RFNG, RFXANK, RHBDD2, RHOXF1, RIDA,
RILP, RNASEH2C, RNASEK, RNF113A, RNF126, RNF181, RNF208, RNF25, RNF5, RNF7, ROGDI, ROM1, ROMO1, RP9, RPA3, RPAIN, RPH3AL, RPL11, RPL12, RPL13, RPL13A, RPL14, RPL15, RPL18, RPL18A,
RPL19, RPL23, RPL23A, RPL24, RPL26, RPL26L1, RPL27, RPL27A, RPL28, RPL29, RPL30, RPL31, RPL32, RPL34, RPL35A, RPL36, RPL37, RPL37A, RPL37AP8, RPL38, RPL39, RPL5, RPL6, RPL7A, RPLP0,
RPLP0P6, RPLP1, RPLP2, RPP21, RPP25L, RPS10, RPS11, RPS13, RPS14, RPS15, RPS15A, RPS16, RPS17, RPS19, RPS19BP1, RPS2, RPS20, RPS21, RPS24, RPS27L, RPS3, RPS6, RPS7, RPS8, RPS9,
RPSA, RPSA2, RPUSD1, RPUSD2, RPUSD3, RRP1, RRP7A, RRP7BP, RRP8, RSAD1, RUVBL2, SAC3D1, SACK1C, SAP30BP, SAPCD1, SARNP, SARS2, SART1, SAT2, SCAND1, SCNM1, SCO2, SCRN2, SCYL1, SDF2,
SDF2L1, SDHAF1, SDHAF2, SDSL, SEC13, SEC61B, SEC61G, SELENOH, SELENOK, SELENOO, SERF2, SERPINB6, SERPINF2, SERTAD1, SF3B5, SFXN4, SGF29, SGTA, SHF, SHFL, SIL1, SIRT3, SIRT6, SLC25A1, SLC25A10,
SLC25A11, SLC25A26, SLC25A28, SLC25A38, SLC27A5, SLC2A8, SLC33A2, SLC35H1, SLC39A3, SLC43A1, SLC66A2, SLC6A13, SLIRP, SLX1A, SLX1B, SLX9, SMDT1, SMIM11, SMIM12, SMIM7, SMUG1, SNF8, SNRNP25, SNRNP35, SNRNP70,
SNRPA, SNRPD2, SNRPF, SNTA1, SNU13, SNX21, SOD1, SPAG7, SPATA24, SPATA2L, SPATA33, SPDYE4, SPG7, SPOUT1, SPPL2B, SPR, SPRN, SPRYD4, SPSB3, SRA1, SS18L2, SSBP1, SSNA1, SSR4, SSU72,
ST3GAL3, ST6GALNAC6, ST7, STAP2, STARD10, STMP1, STOML2, STUB1, STX5, STX8, STYXL1, SUCLG1, SUGP1, SUMO1, SUPV3L1, SURF1, SURF2, SURF6, SUV39H1, SWI5, SWSAP1, SYNC, TACO1, TADA3, TAF10,
TARBP2, TBCA, TBL3, TCAP, TCEA3, TCF15, TCP10L, TECR, TEN1, TEX264, TEX29, TEX38, TFPT, THAP3, THAP4, THAP7, THOC6, THOP1, THYN1, TIMM10, TIMM13, TIMM17B, TIMM22, TIMM44, TIMM50,
TIMM8A, TIMM8B, TLE5, TM7SF2, TMA7, TMA7B, TMED1, TMEM101, TMEM11, TMEM115, TMEM120A, TMEM126A, TMEM134, TMEM141, TMEM160, TMEM161A, TMEM175, TMEM177, TMEM186, TMEM203, TMEM205, TMEM208, TMEM219, TMEM222, TMEM223,
TMEM256, TMEM258, TMEM42, TMEM53, TMEM88, TMOD1, TMPRSS5, TMUB1, TNNC2, TOMM22, TOMM40, TOMM5, TOMM6, TOMM7, TOMT, TPGS1, TPI1, TPPP2, TPRA1, TRAF4, TRAPPC1, TRAPPC12, TRAPPC2L, TRAPPC3, TRAPPC5,
TRAPPC6A, TRIAP1, TRIR, TRMT1, TRMT112, TRMU, TRPT1, TRUB2, TSEN34, TSFM, TSLIG1, TSLIG3C, TSR2, TSR3, TSSC4, TST, TSTD1, TUBB4B, TUBB6, TUFM, TUSC2, TXN2, TXNDC17, TXNL4A, TXNRD2,
U2AF1L4, UBA52, UBAC1, UBALD1, UBALD2, UBB, UBE2F, UBE2M, UBL5, UBOX5, UBTD1, UBXN1, UBXN6, UCK1, UCN, UFD1, UFSP1, UQCC2, UQCC3, UQCR10, UQCR11, UQCRB, UQCRC1, UQCRFS1, UQCRFS1P1,
UQCRH, UQCRHL, UQCRQ, URM1, UROD, UROS, USE1, USF1, USF2, UXT, VAMP5, VMO1, VPS28, WBP1, WBP2, WDR18, WDR45, WDR74, WDR83, WDR83OS, WIPI2, WRAP53, XAB2, XPA, YBEY,
YIF1A, YJU2, YJU2B, YPEL3, ZBTB48, ZDHHC12, ZDHHC16, ZFAND2B, ZFPL1, ZFTRAF1, ZGLP1, ZGPAT, ZMAT5, ZMYND19, ZNF18, ZNF205, ZNF32, ZNF358, ZNF394, ZNF428, ZNF444, ZNF511, ZNF524, ZNF575, ZNF579,
ZNF580, ZNF593, ZNF653, ZNF688, ZNF771, ZNF784, ZNF787, ZNHIT1, ZNHIT2, ZNRD2, ZNRF1, ZP3, ZSWIM7
